Organism: Homo sapiens
Source: miEAA, NPInter mature

microRNAs (145):
- hsa-miR-101-3p
- hsa-miR-103a-2-5p
- hsa-miR-106a-3p
- hsa-miR-1180-3p
- hsa-miR-1193
- hsa-miR-122-3p
- hsa-miR-1236-3p
- hsa-miR-124-3p
- hsa-miR-1248
- hsa-miR-1255a
- hsa-miR-1255b-5p
- hsa-miR-125a-3p
- hsa-miR-1260a
- hsa-miR-1260b
- hsa-miR-1264
- hsa-miR-1267
- hsa-miR-1275
- hsa-miR-1278
- hsa-miR-1285-3p
- hsa-miR-1286
- hsa-miR-1293
- hsa-miR-1294
- hsa-miR-1297
- hsa-miR-1303
- hsa-miR-1305
- hsa-miR-130b-3p
- hsa-miR-1321
- hsa-miR-1322
- hsa-miR-1323
- hsa-miR-133a-3p
- hsa-miR-133b
- hsa-miR-134-5p
- hsa-miR-136-3p
- hsa-miR-138-1-3p
- hsa-miR-138-2-3p
- hsa-miR-144-3p
- hsa-miR-149-3p
- hsa-miR-155-3p
- hsa-miR-1827
- hsa-miR-1908-5p
- hsa-miR-194-3p
- hsa-miR-197-3p
- hsa-miR-1976
- hsa-miR-202-3p
- hsa-miR-204-5p
- hsa-miR-20a-3p
- hsa-miR-211-5p
- hsa-miR-2115-3p
- hsa-miR-212-3p
- hsa-miR-217-5p
- hsa-miR-219a-2-3p
- hsa-miR-221-3p
- hsa-miR-222-3p
- hsa-miR-26a-1-3p
- hsa-miR-26a-2-3p
- hsa-miR-26b-3p
- hsa-miR-28-3p
- hsa-miR-297
- hsa-miR-298
- hsa-miR-29b-1-5p
- hsa-miR-30a-3p
- hsa-miR-30c-1-3p
- hsa-miR-30c-2-3p
- hsa-miR-30d-3p
- hsa-miR-30e-3p
- hsa-miR-31-3p
- hsa-miR-3118
- hsa-miR-3132
- hsa-miR-3139
- hsa-miR-3151-5p
- hsa-miR-3154
- hsa-miR-3161
- hsa-miR-3165
- hsa-miR-3169
- hsa-miR-3171
- hsa-miR-3182
- hsa-miR-3184-5p
- hsa-miR-3190-5p
- hsa-miR-3200-3p
- hsa-miR-3202
- hsa-miR-320e
- hsa-miR-324-3p
- hsa-miR-329-3p
- hsa-miR-330-3p
- hsa-miR-338-3p
- hsa-miR-342-3p
- hsa-miR-34b-3p
- hsa-miR-363-3p
- hsa-miR-367-3p
- hsa-miR-374b-3p
- hsa-miR-377-3p
- hsa-miR-382-3p
- hsa-miR-383-5p
- hsa-miR-411-3p
- hsa-miR-412-3p
- hsa-miR-421
- hsa-miR-423-3p
- hsa-miR-425-3p
- hsa-miR-4261
- hsa-miR-4270
- hsa-miR-4271
- hsa-miR-4279
- hsa-miR-4318
- hsa-miR-449c-3p
- hsa-miR-485-3p
- hsa-miR-486-3p
- hsa-miR-488-3p
- hsa-miR-491-3p
- hsa-miR-492
- hsa-miR-497-3p
- hsa-miR-498-5p
- hsa-miR-500a-3p
- hsa-miR-506-3p
- hsa-miR-520g-3p
- hsa-miR-520h
- hsa-miR-526b-3p
- hsa-miR-541-3p
- hsa-miR-542-3p
- hsa-miR-548d-3p
- hsa-miR-548k
- hsa-miR-548o-3p
- hsa-miR-548s
- hsa-miR-567
- hsa-miR-586
- hsa-miR-589-3p
- hsa-miR-593-3p
- hsa-miR-595
- hsa-miR-600
- hsa-miR-608
- hsa-miR-625-3p
- hsa-miR-628-3p
- hsa-miR-637
- hsa-miR-642a-5p
- hsa-miR-649
- hsa-miR-654-3p
- hsa-miR-663a
- hsa-miR-675-3p
- hsa-miR-6807-3p
- hsa-miR-7-2-3p
- hsa-miR-708-3p
- hsa-miR-877-3p
- hsa-miR-9-3p
- hsa-miR-92a-2-5p
- hsa-miR-93-3p
- hsa-miR-940

microRNA set: DYRK1A
